GO term: cellular stress response to acid chemical
Species: Bos taurus
Database: Gene Ontology annotations
Description: Any process that results in a change in state or activity of a cell (in terms of movement, secretion, enzyme production, gene expression, etc.) as a result of a disturbance in cellular homeostasis caused by the chemical structure of the anion portion of a dissociated acid (rather than the acid acting as a proton donor). The acid chemical may be in gaseous, liquid or solid form.
Identifier: GO:0097533
Parent terms: is a stress response to acid chemical; part of cellular response to stress; part of cellular response to acid chemical
Aspect: biological process
Evidence codes: IEA electronic annotation

Genes annotated directly (1):
- KLF2 (KLF transcription factor 2): involved in, IEA
